# Myxoid/Round Cell Liposarcoma

Organism: Homo sapiens
Source: Harmonizome dataset DisGeNET Gene-Disease Associations
Set type: disease
Association: gene-disease associations curated from genetic association studies
Measurement: genetic association by data aggregation from genome-wide association and other genetic association studies

Genes (57):
ALK, ANKRD36B, APC, ATF1, CD6, CDK4, CDKN2A, CLDN6, CREB3L2, CTAG1A, CTAG1B, DDIT3, E2F1, EBP, ERBB3, EWSR1, FGF23, FGFR2, FUS, GDNF, GLI1, HCCS, HLA-C, HMGA1, HMGA2,
HSP90AA1, IFNG, IGF1, INTS1, LRP1, MDM2, MTOR, MVP, NNAT, NR4A3, PDIK1L, PIK3CA, PIK3CB, PIK3CD, PIK3CG, PLAG1, PML, PPARG, PRG4, PTPRA, RET, RPSA, S100A1, S100B, SERPINE1,
TAF15, THPO, TP53, VIM, WNT1, ZEB1, ZNF654

Link: https://www.disgenet.org/browser/0/1/0/C0545074
